viable thin, elongated vegetative cell
Schizosaccharomyces pombe, PomBase single-locus phenotype annotations

A cell morphology phenotype in which a vegetatively growing cell is viable but is elongated and has an abnormally low thickness or diameter.

Identifier: FYPO:0001878
Synonyms: thin, elongated viable cell during vegetative growth; thin, elongated viable vegetative cell; viable elongated vegetative cell with decreased cell diameter; viable elongated vegetative cell with decreased cell thickness; viable elongated vegetative cell with decreased cell width
Parent terms: is a viable elongated vegetative cell; is a viable thin vegetative cell

Genes whose perturbation gives this phenotype (2):
- atf1 (Atf-CREB family transcription factor Atf1): atf1delta (deletion, cell growth assay) PMID:8557039
- rga2 (putative Rho-type GTPase-activating protein Rga2): rga2deltaGAP (partial_amino_acid_deletion, Not assayed or wild type, microscopy) PMID:18793338; rga2deltaPH&GAP (partial_amino_acid_deletion, Not assayed or wild type, microscopy) PMID:18793338; rga2delta (deletion, microscopy) PMID:18793338
